GO term: leading edge of lamellipodium
Species: Sus scrofa
Database: Gene Ontology annotations
Description: That part of the lamellipodium which represents the distal part of the structure.
Identifier: GO:0061851
Parent terms: is a cell leading edge; part of lamellipodium
Aspect: cellular component
Evidence codes: IEA electronic annotation

Genes annotated directly (2):
- DUSP22 (dual specificity phosphatase 22): located in, IEA
- PDPN (podoplanin): located in, IEA
